Organism: Homo sapiens
Source: miEAA, miRPathDB GO Biological process mature

microRNAs (1):
hsa-miR-21-5p

microRNA set: metanephric smooth muscle tissue development
